Organism: Drosophila melanogaster
Source: FlyEnrichr library GO Biological Process 2018
Set type: genes annotated to a Gene Ontology biological process

Genes (16):
- 5-HT1A (5-hydroxytryptamine (serotonin) receptor 1A)
- 5-HT1B (5-hydroxytryptamine (serotonin) receptor 1B)
- 5-HT7 (5-hydroxytryptamine (serotonin) receptor 7)
- Ac3 (Adenylate cyclase 3)
- Ac78C (Adenylyl cyclase 78C)
- CG43373 (uncharacterized protein)
- GABA-B-R1 (metabotropic GABA-B receptor subtype 1)
- GABA-B-R2 (metabotropic GABA-B receptor subtype 2)
- Ilp4 (Insulin-like peptide 4)
- mAChR-A (muscarinic Acetylcholine Receptor, A-type)
- MsR1 (Myosuppressin receptor 1)
- MsR2 (Myosuppressin receptor 2)
- Oamb (Octopamine receptor in mushroom bodies)
- rut (rutabaga)
- smo (smoothened)
- TyrRII (Tyramine receptor II)

Set: adenylate cyclase-inhibiting G-protein coupled receptor signaling pathway (GO:0007193)
